chemical compound accumulation: decreased (phosphatidylcholine 32:2)
Saccharomyces cerevisiae S288C, Saccharomyces Genome Database phenotype annotations

Parent terms: is a chemical compound accumulation: decreased

Genes whose perturbation gives this phenotype (2):
- ALE1 (lysophospholipid acyltransferase): null, classical genetics, slight decrease PMID:30514764
- GPC1 (glycerophosphocholine acyltransferase): overexpression, classical genetics PMID:30514764
